Disease: Noonan syndrome 4
Species: Homo sapiens
Database: GenCC gene-disease validity submissions
Identifier: MONDO:0012547

Genes (1):
- SOS1 (SOS Ras/Rac guanine nucleotide exchange factor 1): strong (autosomal dominant, Genomics England PanelApp) PMID:17143282 PMID:17143285; strong (autosomal dominant, Labcorp Genetics (formerly Invitae)) PMID:17143285; strong (autosomal dominant, PanelApp Australia) PMID:17143282 PMID:17143285; definitive (autosomal dominant, G2P) PMID:17143285 PMID:18925667
